GO term: serpin family protein binding
Species: Rattus norvegicus
Database: Gene Ontology annotations
Description: Binding to a member of the serpin protein family (serine protease inhibitors or classified inhibitor family I4). Serpins are a broadly distributed family of protease inhibitors that use a conformational change to inhibit target enzymes. They are central in controlling many important proteolytic cascades. The majority of serpins inhibit serine proteases, but serpins that inhibit caspases and papain-like cysteine proteases have also been identified. Rarely, serpins perform a non-inhibitory function; for example, several human serpins function as hormone transporters and certain serpins function as molecular chaperones or tumor suppressors.
Identifier: GO:0097655
Parent terms: is a protein binding
Aspect: molecular function
Evidence codes: ISO sequence orthology

Genes annotated directly (1):
- Ctsl (cathepsin L): enables, ISO
